# abnormal abdominal aorta morphology

Organism: Mus musculus
Source: Mouse Genome Informatics, Mammalian Phenotype annotations of single-gene genotypes

any structural anomaly of the part of the descending aorta that begins at the diaphragm and continues to the point of the common iliac arteries, and supplies oxygenated blood to all of the abdominal and pelvic organs and the legs

Genes whose perturbation gives this phenotype (3):
- Timp3 (tissue inhibitor of metalloproteinase 3): Timp3<tm1Osya>/Timp3<tm1Osya> PMID:23144462
- Arhgap18 (Rho GTPase activating protein 18): Arhgap18<tm1a(KOMP)Wtsi>/Arhgap18<tm1a(KOMP)Wtsi> PMID:28701309
- Micu2 (mitochondrial calcium uptake 2): Micu2<Gt(OST409343)Lex>/Micu2<Gt(OST409343)Lex> PMID:29073106

Further genes annotated to more specific terms (1):
Klf15

Identifier: MP:0009870
Synonyms: abnormal aorta abdominalis; abnormal pars abdominalis aortae
Parent terms: is a abnormal descending aorta morphology
Child terms with annotated genes: abdominal aorta aneurysm (2)
